regulation of cholangiocyte proliferation (GO:1904054)
Homo sapiens, miEAA, GO Annotations indirect mature

microRNAs (41):
hsa-miR-1233-5p, hsa-miR-1236-3p, hsa-miR-1296-3p, hsa-miR-1305, hsa-miR-208a-5p, hsa-miR-208b-5p, hsa-miR-2682-3p, hsa-miR-335-3p, hsa-miR-4300, hsa-miR-4323, hsa-miR-4482-3p, hsa-miR-4700-3p, hsa-miR-4727-3p, hsa-miR-4768-5p, hsa-miR-552-5p, hsa-miR-5591-5p, hsa-miR-574-5p, hsa-miR-6090, hsa-miR-617, hsa-miR-6504-3p, hsa-miR-6505-3p, hsa-miR-6515-3p, hsa-miR-6726-5p, hsa-miR-6778-5p, hsa-miR-6781-3p,
hsa-miR-6809-3p, hsa-miR-6817-3p, hsa-miR-6819-3p, hsa-miR-6826-5p, hsa-miR-6827-5p, hsa-miR-6833-3p, hsa-miR-6873-3p, hsa-miR-6877-3p, hsa-miR-7110-3p, hsa-miR-7151-3p, hsa-miR-759, hsa-miR-891b, hsa-miR-892c-3p, hsa-miR-892c-5p, hsa-miR-9-3p, hsa-miR-920
